# HOXC11 (homeobox C11)

Organism: Homo sapiens
Source: ChEA3 tissue library, urinary
Content: genes co-expressed with the factor in samples of this tissue

Co-expressed genes (300):
RADIL, CSPG5, HOXD13, RBM10, TEDC2, CTB-50L17.10, PELP1, C1orf35, DHX30, CSNK1E, SIX1, CITED1, XRCC3, KIF7, TONSL, TROAP, CBX2, DVL2, TEDC1, GTPBP3, HOXD11, PAGR1, POLA2, KCNC1, ADAM11,
CHTF18, NCAPH2, PKMYT1, DPF1, ZNF771, SULT4A1, ESS2, SLC25A14, HOXB9, PRR22, CDT1, CERS1, TMEM201, REEP2, SRRT, ANKRD13B, CALY, SNRPA, KIF22, PRR14, E2F2, CEP131, TRAIP, PRCC, RHBDD3,
TMEM121, PDXP, TIMM44, OSGEP, TCOF1, EMILIN3, CENPV, CASKIN1, RBM14, MCM7, NAA10, CDC45, VAX2, HOXC4, ALX4, KRI1, POLD1, KCNN1, EIF3G, CDC25A, PFAS, PPAN, NKX2-5, NOC4L, AURKB,
ENTREP3, CHAF1A, RANBP3, SAC3D1, SHISA8, MCM5, THOP1, GP1BB, PSMC3IP, SETD1A, HROB, PAXX, BRSK2, E2F1, STK25, NPAS1, MACROH2A2, TIPIN, FBF1, ADAT3, MXD3, RNPS1, MAMSTR, NOC2L, PHF21B,
TMEM39B, MATK, UNK, PPP2R3B, MAZ, GINS2, SUPV3L1, CAND2, TBC1D10B, TELO2, C19orf81, SCNN1D, TMEM59L, YDJC, NT5C3B, ZNF768, HIC2, LRWD1, RRP7A, ANAPC7, LINC02693, WDR62, CFAP119, PRR7, KMT5C,
SOX8, GATAD2A, MPP3, ZNF74, GTF3C5, UCN, TRIM65, SP9, HOXA5, HOXC5, FGD1, RPS2, WRAP73, TRIM28, ATAD3A, RECQL4, RNASEH2A, UHRF1, PKN3, SMG9, ZNF48, MCM10, BCORL1, KHSRP, CNTROB,
CSK, IGF2BP1, FANCA, ILF3, RAD54L, SIVA1, MKS1, DPYSL5, DLX2, APBA2, BRSK1, HDHD5, ATF4, MBD3, KMT5A, PPRC1, UBE2O, ELP6, PIDD1, ATAD3B, PSMG3, ZC3H18, NSUN5P2, EXO1, GRWD1,
ADGRL1, ELP5, GMPPB, TAF5, POLE, EZH2, RFC2, TICRR, RPRML, MEN1, FZD9, DUS3L, SAFB, OR2B6, RNF40, PRELID3A, KATNB1, GABRD, FAM53C, FOXG1, EN2, MTA1, ACTMAP, GNB3, C9orf40,
ZNF689, BIRC5, SARS2, GBX1, PUSL1, SMARCB1, DXO, HOXD10, CLN6, NUBP2, UBE2S, ZNF346, FANCG, ISL2, FOXRED2, EDC3, NKRF, KLHL17, DDX56, DCAF15, RACK1, ZNF764, TSEN54, TRIM11, SAMD1,
CDCA5, H2AX, RCC1, BOP1, TUBGCP2, MRPL4, MAP2K2, DDX51, HOXC6, CDCA4, PLD6, RCCD1, PITX3, CLSPN, ALKBH4, HEY1, DNMT1, SOX12, RAC3, ESPL1, HCFC1, ENTR1, JPH1, SPDYC, MIIP,
PPP5C, SGTA, FEN1, SENP3, MVB12A, SLAIN1, LAGE3, IFRD2, BCL2L12, ALYREF, UBE2J2, CDX2, AMH, CCDC124, NPM3, GNAZ, SF1, NME4, SMPD4, NUP85, DHFR, MRPL38, TRMT2A, CBX8, NOP2,
SF3B3, HOXA11, TXLNA, FXR2, CCDC74B, DHX37, TJAP1, PGAM5, FBXO10, NHP2, DTYMK, CENPT, ZNF497, RABL6, ART5, CPSF4, MLST8, KRTAP19-1, ZNF511, BLM, RFC5, SPINDOC, BCS1L, RPS17, TARBP2
